# GOBP_LIPID_BIOSYNTHETIC_PROCESS

Organism: Mus musculus
Source: MSigDB 2026.2.Mm, GO biological process

lipid biosynthetic process

Members (725):
A3galt2, A4galt, Abca2, Abca3, Abca8a, Abca8b, Abcd1, Abcd2, Abcd3, Abcg1, Abcg4, Abhd2, Abhd3, Abhd4, Abhd5, Abhd6, Abhd8, Acaa1a, Acaa1b, Acaca, Acacb, Acadl, Acadvl, Acat1, Acat2,
Ace2, Acer1, Acer2, Acer3, Acly, Acot7, Acot8, Acox1, Acsbg1, Acsbg2, Acsf3, Acsl1, Acsl3, Acsl4, Acsl5, Acsl6, Acsm1, Acsm2, Acsm3, Acsm4, Acsm5, Acss1, Acss2, Adgrf5, Adora2b,
Afap1, Agk, Agmo, Agpat1, Agpat2, Agpat3, Agpat4, Agpat5, Agps, Agt, Ajuba, Akr1c14, Akr1c18, Akr1c20, Akr1c21, Akr1c6, Akt1, Aldh1a1, Aldh1a2, Aldh1a3, Aldh1a7, Aldh8a1, Alox12, Alox12b, Alox15,
Alox5, Alox8, Aloxe3, Angptl4, Anxa1, Aox1, Apoa1, Apoa2, Apoa4, Apoa5, Apob, Apoc1, Apoc2, Apoc3, Apoe, Aqp8, Armc5, Arv1, Asah1, Asah2, Asxl3, Atg14, Atg7, Atm, Atp1a1,
Avil, Avp, Avpr1a, Awat2, B3galt1, B3galt2, B3galt4, B3gnt5, B4galnt1, B4galt3, B4galt4, B4galt5, B4galt6, Bckdk, Becn1, Bglap, Bglap2, Bmp2, Bmp5, Bmp6, Bmpr1b, Brca1, Bscl2, C3, Cacna1h,
Capn2, Cartpt, Casp1, Casp7, Cbr4, Ccdc3, Ccn1, Cd74, Cdipt, Cds1, Cds2, Ceacam1, Ceacam2, Cept1, Cerkl, Cers1, Cers2, Cers3, Cers4, Cers5, Cers6, Cert1, Ces1a, Ces1e, Ces1f,
Ces1g, Cftr, Cga, Ch25h, Chka, Chkb, Chlsn, Chp1, Chpt1, Clcn2, Cln3, Cmtm2a, Cnep1r1, Cop1, Coq2, Creb1, Crebl2, Crh, Crls1, Crppa, Ctdnep1, Cthrc1, Cwh43, Cyp11a1, Cyp11b1,
Cyp11b2, Cyp17a1, Cyp19a1, Cyp1a1, Cyp21a1, Cyp24a1, Cyp27a1, Cyp27b1, Cyp2r1, Cyp3a13, Cyp4f39, Cyp51, Cyp7a1, Dab2, Daglb, Dapl1, Dcaf5, Dctn6, Ddx20, Decr2, Degs1, Degs1l, Degs2, Dgat1, Dgat2,
Dgat2l6, Dgka, Dgkb, Dgkd, Dgke, Dgkg, Dgkh, Dgki, Dgkk, Dgkq, Dgkz, Dhcr24, Dhcr7, Dhdds, Dhh, Dhrs11, Dhrs3, Dhrs7b, Dhrs9, Dhrsx, Dkk3, Dkkl1, Dolk, Dpm1, Dpm2,
Dpm3, Ebp, Edn1, Edn2, Efr3b, Egr1, Ehhadh, Eif6, Elovl1, Elovl2, Elovl3, Elovl4, Elovl5, Elovl6, Elovl7, Enpp7, Ep300, Erbb4, Erlin1, Erlin2, Etnk1, Etnk2, Fa2h, Fabp1, Fabp2,
Fabp3, Fabp5, Fads1, Fads2, Fads2b, Fads3, Fads6, Fam120a, Fancd2os, Far1, Far2, Fasn, Faxdc2, Fdft1, Fdps, Fdxr, Fgf1, Fgf15, Fgf7, Fgfr4, Fig4, Fitm1, Flvcr1, Fshb, Fut4,
Fut9, G6pd2, G6pdx, Gal3st1, Gal3st2, Gal3st2c, Gal3st3, Gal3st4, Gba1, Gba2, Gcdh, Gfi1, Ggcx, Ggps1, Ggt5, Gh, Gip, Gk, Gltp, Gm2044, Gm6993, Gnai1, Gnpat, Gpaa1, Gpam,
Gpat2, Gpat3, Gpat4, Gper1, Gpihbp1, Gpld1, Gpr146, Gprc6a, Gsdmd, Gstm1, Gstm2, Gstm4, Gstm7, Gstp1, Gstp2, Gstp3, Gusb, Gzmb, Gzmc, H6pd, Hacd1, Hacd2, Hacd3, Hacd4, Hdhd5,
Hexb, Hmgcl, Hmgcll1, Hmgcr, Hmgcs1, Hmgcs2, Hnf1a, Hnf4a, Hpgd, Hpgds, Hrh1, Hsd11b1, Hsd17b1, Hsd17b12, Hsd17b13, Hsd17b2, Hsd17b3, Hsd17b4, Hsd17b6, Hsd17b7, Hsd17b8, Hsd3b1, Hsd3b2, Hsd3b3, Hsd3b4,
Hsd3b5, Hsd3b6, Hsd3b7, Hsd3b9, Hsdl1, Htr2a, Htr2b, Htr2c, Hycc1, Hycc2, Idh1, Idi1, Idi2, Ifng, Igf1, Igf1r, Igf2, Igfbp7, Il1a, Il1b, Impa1, Impa2, Inhba, Inpp4a, Inpp4b,
Inpp5e, Inppl1, Insig1, Insig2, Ip6k1, Ip6k2, Ip6k3, Isyna1, Itpka, Itpkb, Itpkc, Jmjd1c, Kat2b, Kat5, Kdsr, Kif12, Klhl25, Kpnb1, Lbr, Lcat, Lclat1, Ldlr, Lep, Lhcgr, Lias,
Lipa, Lipc, Lipg, Liph, Lipi, Lipt2, Lpcat1, Lpcat2, Lpcat3, Lpgat1, Lpin1, Lpin2, Lpin3, Lpl, Lss, Ltc4s, Malrd1, Mapk1, Mapk9, Marchf6, Mboat1, Mboat7, Mbtps1, Mbtps2, Mc2r,
Mcat, Mecr, Med1, Mfsd2a, Mid1ip1, Mif, Mlst8, Mlxipl, Mlycd, Mogat1, Mogat2, Mppe1, Msmo1, Mtmr3, Mtmr4, Mtor, Mup1, Mup11, Mup2, Mup3, Mup4, Mup5, Mvd, Mvk, Myo5a,
Ndufab1, Nfkb1, Nme1, Nme2, Npc1l1, Npy1r, Nr0b1, Nr1d1, Nr1h2, Nr1h3, Nr1h4, Nr3c1, Nr5a2, Nsdhl, Nus1, Obp2a, Olah, Ormdl1, Ormdl2, Ormdl3, Osbp, Oxsm, P2rx1, P2rx7, Pam,
Paqr3, Paqr4, Pck1, Pcx, Pcyt1a, Pcyt1b, Pcyt2, Pde8b, Pdgfa, Pdgfb, Pdk4, Pdss1, Pdss2, Pecr, Peds1, Pemt, Pex2, Pex7, Pgap1, Pgap2, Pgap3, Pgap4, Pgs1, Pi4k2a, Pi4k2b,
Pi4ka, Pi4kb, Pibf1, Piga, Pigb, Pigc, Pigf, Pigg, Pigh, Pigk, Pigl, Pigm, Pign, Pigo, Pigp, Pigq, Pigs, Pigt, Pigu, Pigv, Pigw, Pigx, Pigyl, Pigz, Pik3c2a,
Pik3c2b, Pik3c2g, Pik3c3, Pik3ca, Pik3cb, Pik3cd, Pik3cg, Pik3r1, Pik3r4, Pip4k2a, Pip4k2b, Pip4k2c, Pip5k1a, Pip5k1b, Pip5k1c, Pip5kl1, Pisd, Pitpnc1, Pitpnm1, Pitpnm2, Pla2g10, Pla2g15, Pla2g1b, Pla2g3, Pla2g4a,
Pla2g4c, Pla2g4f, Pla2g5, Pla2g6, Plaa, Plaat3, Plce1, Plcg2, Plch2, Pld1, Pld2, Pld6, Plekha8, Plin5, Plp1, Plpp1, Plscr1, Pmvk, Pnlip, Pnliprp1, Pnliprp2, Pnpla1, Pnpla2, Pnpla3, Pnpla8,
Pomc, Por, Ppara, Ppard, Ppargc1a, Prf1, Prkaa1, Prkaa2, Prkaca, Prkcd, Prkg1, Prmt3, Prox1, Prpf19, Prxl2b, Ptdss1, Ptdss2, Ptgds, Ptges, Ptges2, Ptges3, Ptges3l, Ptgis, Ptgs1, Ptgs2,
Ptpmt1, Ptprq, Pyurf, Qki, Rab38, Rbp1, Rdh1, Rdh10, Rdh16, Rdh16f2, Rdh19, Rdh8, Rdh9, Rest, Rgn, Rictor, Rpe65, Rptor, Samd8, Sc5d, Scap, Scarb1, Sccpdh, Scd1, Scd2,
Scd3, Scd4, Sco1, Scp2, Sdr42e1, Sdr42e2, Sec14l2, Selenoi, Serpina12, Sf1, Sgms1, Sgms2, Sh3glb1, Sh3yl1, Sigmar1, Sik1, Sik2, Sirt1, Sirt2, Sirt3, Sirt4, Slc27a1, Slc27a5, Slc30a5, Slc35c1,
Slc45a3, Smg1, Smpd1, Smpd2, Smpd3, Smpd4, Smpd5, Snai1, Snai2, Sorbs1, Spata18, Sphk1, Sphk2, Sptlc1, Sptlc2, Sptlc3, Sptssa, Sptssb, Sqle, Srd5a1, Srd5a2, Srd5a3, Srebf1, Srebf2, Srsf1,
St3gal1, St3gal2, St3gal3, St3gal4, St3gal6, St6galnac1, St6galnac3, St6galnac4, St6galnac5, St6galnac6, St8sia2, St8sia3, St8sia4, St8sia5, St8sia6, Star, Stard3, Stard4, Tamm41, Tbxas1, Tcf7l2, Tecr, Tecrl, Thrsp, Tlcd3b,
Tm7sf2, Tm9sf2, Tmem135, Tmem150a, Tmem38b, Tmem68, Tmx1, Tnf, Trex1, Trib3, Tspo, Ttc7, Ttc7b, Ube3c, Ubr4, Ugcg, Ugt8a, Uvrag, Vac14, Vapa, Wdtc1, Wnt4, Zbtb20, Zfp750, Zranb1

Exact source: GO:0008610
